# SCF-dependent proteasomal ubiquitin-dependent protein catabolic process

Organism: Arabidopsis thaliana
Source: Gene Ontology annotations
Aspect: biological process
Evidence codes: IBA biological aspect of ancestor; IC inferred by curator; IDA direct assay; IEA electronic annotation; IGI genetic interaction; IMP mutant phenotype; IPI physical interaction

The chemical reactions and pathways resulting in the breakdown of a protein or peptide by hydrolysis of its peptide bonds, initiated by the covalent attachment of ubiquitin, with ubiquitin-protein ligation catalyzed by an SCF (Skp1/Cul1/F-box protein) complex, and mediated by the proteasome.

Genes annotated directly (7):
- AT1G55660 (FBD, F-box and Leucine Rich Repeat domains containing protein): involved in, IMP PMID:38616490
- AT4G15563 (F-box-like protein): involved in, IEA; IBA
- COI1 (RNI-like superfamily protein): acts upstream of or within, IMP PMID:17637675 | involved in, IBA
- FBL17 (RNI-like superfamily protein): involved in, IDA PMID:18948957; IBA
- SKP2A (F-box/RNI-like superfamily protein): acts upstream of or within, IPI with CUL1 PMID:12468727 | involved in, IDA PMID:19704565; IBA
- UFO (F-box family protein): acts upstream of or within, IGI with CUL1 PMID:15047903 | involved in, IBA
- ZTL (Galactose oxidase/kelch repeat superfamily protein): acts upstream of or within, IC PMID:14654842

Genes annotated directly: involved in, IBA (72):
AT3G28280, AT4G15475, VFB3, SK10, AT2G06040, AT2G17020, SK4, FBP7, AT1G80570, SK12, AT3G24760, EBF2, SK15, SK18, SK3, FBW2, AT4G02735, SK21, AT3G07550, SK5, AT5G21900, MAX2, SK14, AFB3, AT3G28330,
MEO, AT5G51370, AT3G23950, SKIP2, SK8, SKIP1, AT1G12855, AT5G42190, AT1G55590, AT5G15710, SK16, VFB2, SK19, AT4G02760, TIR1, AT5G01720, SK7, SLY1, SK13, AT5G04010, SKP1, SK11, AT1G49990, AT4G02740, GRH1,
EBF1, AT1G80630, AT5G19970, AT5G40470, AT4G30640, AT5G07670, AFB5, AT5G51380, SKP2B, AT3G58530, AFB4, AT5G63520, AT5G43190, AT5G67140, AT4G02733, AFB2, VFB1, AT4G33160, AT2G36370, SK20, SK9, AT3G28223

Identifier: GO:0031146
Synonyms: SCF-dependent proteasomal ubiquitin-dependent protein breakdown; SCF-dependent proteasomal ubiquitin-dependent protein catabolism; SCF-dependent proteasomal ubiquitin-dependent protein degradation
Parent terms: is a proteasome-mediated ubiquitin-dependent protein catabolic process
